Organism: Homo sapiens
Source: Harmonizome dataset PFOCR Pathway Figure Associations 2024
Set type: pathway
Association: protein-pathway associations extracted from figures in published literature
Measurement: association by literature curation

Genes (8):
- ATM (ATM serine/threonine kinase)
- IGF1 (insulin like growth factor 1)
- IGF1R (insulin like growth factor 1 receptor)
- IRS1 (insulin receptor substrate 1)
- MTOR (mechanistic target of rapamycin kinase)
- SIRT1 (sirtuin 1)
- TSC1 (TSC complex subunit 1)
- TSC2 (TSC complex subunit 2)

Gene set: PMC2192627__F1
Signaling mechanisms involved in lifespan regulation and the cellular response to genotoxic stress (Pathway Figure Optical Character Recognition, )
Study: PMC2192627
Link: https://pfocr.wikipathways.org/figures/PMC2192627__F1.html
